Organism: Homo sapiens
Source: ChEA3 tissue library, urinary
Content: genes co-expressed with the factor in samples of this tissue

Co-expressed genes (300):
OTX1, HNRNPUL1, HOXC13, POM121, KHSRP, HCFC1, DIAPH1, LARP1, SETD1A, TP73, CIZ1, MICALL1, FOXK2, RAVER1, INCENP, PLAGL2, ENTREP3, SRCAP, SF3A1, NUP153, BCORL1, FOXM1, POM121C, CNOT3, UBQLN4,
DUSP7, GJB3, ZNF777, SLC7A1, KIF24, KLC2, FOXRED2, ZNF296, PRRC2A, DNAAF5, DNMT1, KMT5A, MDC1, PRPF8, ZC3H18, PTBP1, EIF4G1, ELK1, DLX2, FOXG1, LHX2, SNRNP200, MYBL2, NUP62, MKI67,
SAP130, PRCC, GATAD2A, PIK3R2, BRD2, C22orf46P, SMC1A, TCOF1, CHERP, UPF1, GTSE1, DEK, PPP6R1, H2BC19P, CDKN2A, BRME1, SRP9P1, CCDC97, AC006014.7, SIGMAR1, AKT1S1, MYPOP, FOXC1, YBX1, CLSPN,
CDK16, PDX1, GLE1, PKP2, TTLL12, HROB, ZNRF2P1, MED1, UBAP2L, SUPT6H, TUBG1, WRNIP1, GSK3A, NCAPD3, BAG6, SMC4, PRRT4, TTLL11, ANXA8L1, NDOR1, NLRP10, H2AX, DLX4, PLK1, SMPD4,
RHOQP1, POLR2A, EN1, CSNK1E, TAF4, RP11-550F7.1, NCAPD2, BAZ2A, PPRC1, TMEM40, SOX15, DLX6, TICRR, FNDC10, LAMB3, TOB2P1, CKAP5, FBRS, DLK2, SF3B4, FASN, CC2D1A, E2F8, TMEM201, NUP188,
PRR11, ANKRD52, MCIDAS, HDGF, CDT1, KPNB1, ANXA8, IQGAP3, EIF3A, PYGL, SF3A2, HNRNPAB, MEN1, RAD54L, NCAPH, IRAK1, CDC25B, AP3D1, SPMIP4, ZNF367, CHAF1A, FAF2, ATXN2L, THAP10, MTMR1,
DHX33, FANCE, PRR7, PKP3, LMNB2, KIFC1, REEP4, RAD23A, DPP9, AC004951.5, NACC1, SP9, CPSF7, GJB5, SPEN, RNF126, CSK, EN2, LLNLR-304A6.2, SSRP1, C9orf40, BRD4, PPP2R2C, LSM12, TFDP1,
NKX2-8, RAD23B, TNPO2, PABIR2, SNX18P7, ZNF142, ESPL1, SF1, CNOT6, SLC7A5, RP11-564D11.3, UBALD2, ALOXE3, TROAP, OCRL, GPR75-ASB3, SRP68, AKIRIN2, SLC1A5, EPOP, CKAP2L, RP11-474G23.1, STRN4, CKAP2, LRRC46,
PATL1, STIL, GPR87, PRMT2IP, MAP7D1, TPX2, CHAMP1, AMH, RANGAP1, CDCA8, PPP1R13L, TUBB4B, UHRF1, LAMA3, PACSIN3, BCOR, F3, ITGB4, NKX2-5, SFN, DSG2, PAQR4, GPRIN1, RP1-13D10.2, PSME3,
SERPINB5, ZNF318, E2F7, EP400, TAF15, TCF19, PIP5K1A, CARM1, KIF23, CANT1, PRR14, TLE3, COL17A1, OR2B6, ITPR3, NCDN, PRICKLE3, PSMD3, MAZ, LTB4R2, LRFN3, SACK1G, UBE2S, TACC3, MSLNL,
KIF14, CHRM4, MED26, KLK14, RP11-805F19.4, BNC1, RRM1, PRKACA, YWHAE, PRC1, RP11-321N4.5, DHFR, MAML1, PKN3, DCLRE1B, ADAT3, BICD2, TOMM40, CCNK, REXO1, RP11-365F18.6, UBE2O, NUP62CL, PPP2R5D, TTLL4,
LBX1, TAF5L, HTR6, ANKHD1-EIF4EBP3, COX6A1P2, ADORA2B, PELP1, MARK2, NKX3-2, MAP3K9, AVPI1, GRK6, GID4, SNRPEP4, DAMA-236L13.20, NCKIPSD, LHX5, AC009065.1, ABCF1, NDE1, ZNF865, SIMC1, GBF1, PRMT5, IPO4

Transcription factor: TFAP2A (transcription factor AP-2 alpha)
